Structure: T7 rib pre-cartilage condensation
Species: Mus musculus
Database: Alliance of Genome Resources curated wild-type expression
Identifier: EMAPA:19395
Parent terms: part of rib pre-cartilage condensation
Aspect: anatomical structure

Genes expressed here (1):
- Hoxc8 (homeobox C8): (TS20, immunohistochemistry) PMID:8790382
